# mmu-miR-6349

Organism: Mus musculus
Source: DIANA-TarBase v9

Targets supported by HITS-CLIP (27):
- Abcb7 (ATP-binding cassette, sub-family B member 7)
- Agps (alkylglycerone phosphate synthase)
- Alkbh5 (alkB homolog 5, RNA demethylase)
- B3gnt7 (UDP-GlcNAc:betaGal beta-1,3-N-acetylglucosaminyltransferase 7)
- Cacul1 (CDK2 associated, cullin domain 1)
- Cdc50a (cell division cycle 50 P4-ATPase accessory subunit A)
- Cdkn1b (cyclin dependent kinase inhibitor 1B)
- Cox8a (cytochrome c oxidase subunit 8A)
- Cpd (carboxypeptidase D)
- Eif3b (eukaryotic translation initiation factor 3, subunit B)
- Eno1 (enolase 1, alpha non-neuron)
- H4c14 (H4 clustered histone 14)
- Il2ra (interleukin 2 receptor, alpha chain)
- Mrfap1 (Morf4 family associated protein 1)
- Nfe2l1 (nuclear factor, erythroid derived 2,-like 1)
- Osm (oncostatin M)
- Plxna1 (plexin A1)
- Ptpra (protein tyrosine phosphatase receptor type A)
- Riok3 (RIO kinase 3)
- Slc25a13 (solute carrier family 25 (mitochondrial carrier, adenine nucleotide translocator), member 13)
- Smim12 (small integral membrane protein 12)
- Tigar (Trp53 induced glycolysis regulatory phosphatase)
- Tk1 (thymidine kinase 1)
- Treml2 (triggering receptor expressed on myeloid cells-like 2)
- Ubtf (upstream binding transcription factor, RNA polymerase I)
- Yju2b (YJU2 splicing factor homolog B)
- Zfp280b (zinc finger protein 280B)
